Organism: Canis lupus familiaris
Source: Gene Ontology annotations
Aspect: biological process
Evidence codes: IEA electronic annotation

Genes annotated directly (3):
- DAAM2 (dishevelled associated activator of morphogenesis 2): involved in, IEA
- GPC3 (glypican 3): involved in, IEA
- ZNRF3 (zinc and ring finger 3): involved in, IEA

Further genes annotated to more specific terms (9):
DACT1, NPHP3, PLEKHA4, RNF213, RSPO3, SFRP1, SFRP4, SFRP5, WNT5A

GO term: regulation of non-canonical Wnt signaling pathway
Any process that modulates the frequency, rate or extent of non-canonical Wnt signaling pathway.
Identifier: GO:2000050
Synonyms: regulation of beta-catenin-independent Wnt receptor signaling pathway; regulation of non-canonical Wnt receptor signaling pathway; regulation of non-canonical Wnt receptor signalling pathway; regulation of non-canonical Wnt-activated signaling pathway
Parent terms: is a regulation of Wnt signaling pathway
Regulates: regulates non-canonical Wnt signaling pathway
Child terms with annotated genes: negative regulation of non-canonical Wnt signaling pathway (4); positive regulation of non-canonical Wnt signaling pathway (4); regulation of Wnt signaling pathway, planar cell polarity pathway (4)
